# molar dental pulp

Organism: Mus musculus
Source: Alliance of Genome Resources curated wild-type expression
Aspect: anatomical structure

Genes expressed here (47):
- Adgre1 (adhesion G protein-coupled receptor E1): (TS27, immunohistochemistry) PMID:21922246; (TS28, immunohistochemistry) PMID:21922246
- Alpl (alkaline phosphatase, liver/bone/kidney): (TS28, immunohistochemistry) PMID:23694930
- Ano1 (anoctamin 1, calcium activated chloride channel): (TS28, RNA in situ) PMID:19059364
- Axin2 (axin 2): (TS28, knock-in reporter) PMID:19653310
- Becn1 (beclin 1, autophagy related): (TS27, immunohistochemistry) PMID:23793984; (TS28, immunohistochemistry) PMID:23793984
- Bgn (biglycan): (TS28, immunohistochemistry) PMID:28824450; (TS28, immunohistochemistry) PMID:22355375; 1 more
- Bsg (basigin): (TS27, immunohistochemistry) PMID:27075451
- Col12a1 (collagen, type XII, alpha 1): (TS28, immunohistochemistry) PMID:28824450; (TS27, immunohistochemistry) PMID:28824450
- Col14a1 (collagen, type XIV, alpha 1): (TS27, immunohistochemistry) PMID:28824450; (TS28, immunohistochemistry) PMID:28824450
- Cpne7 (copine VII): (TS28, immunohistochemistry) PMID:30863901
- Csf1 (colony stimulating factor 1 (macrophage)): (TS27, RT-PCR) PMID:21922246; (TS28, RT-PCR) PMID:21922246
- Csf2 (colony stimulating factor 2 (granulocyte-macrophage)): (TS27, RT-PCR) PMID:21922246; (TS28, RT-PCR) PMID:21922246
- Csf3 (colony stimulating factor 3 (granulocyte)): (TS28, RT-PCR) PMID:21922246; (TS27, RT-PCR) PMID:21922246
- Dcn (decorin): (TS27, immunohistochemistry) PMID:28824450; (TS28, immunohistochemistry) PMID:28824450
- Dmp1 (dentin matrix protein 1): (TS28, immunohistochemistry) PMID:19001636
- Dspp (dentin sialophosphoprotein): (TS28, immunohistochemistry) PMID:19001636
- Evc2 (EvC ciliary complex subunit 2): (TS27, RNA in situ) PMID:23239958
- Fhl2 (four and a half LIM domains 2): (TS28, immunohistochemistry) PMID:22461197
- Fmod (fibromodulin): (TS27, immunohistochemistry) PMID:28824450; (TS28, immunohistochemistry) PMID:28824450
- Gtf2i (general transcription factor II I): (TS27, RNA in situ) PMID:17823943
- Gtf2ird1 (general transcription factor II I repeat domain-containing 1): (TS27, RNA in situ) PMID:17823943
- Hspg2 (perlecan (heparan sulfate proteoglycan 2)): (TS27, immunohistochemistry) PMID:15928325; (TS27, immunohistochemistry) PMID:23722005; 4 more
- Id3 (inhibitor of DNA binding 3): (TS27, RNA in situ) PMID:7655079
- Il11ra1 (interleukin 11 receptor subunit alpha 1): (TS28, RNA in situ) PMID:21741611
- Klf10 (Kruppel-like transcription factor 10): (TS27, immunohistochemistry) PMID:26310138; (TS28, immunohistochemistry) PMID:26310138
- Lin28a (lin-28 homolog A): (TS28, immunohistochemistry) PMID:28683410; (TS27, immunohistochemistry) PMID:28683410
- Ly6c1 (lymphocyte antigen 6 family member C1): (TS27, immunohistochemistry) PMID:21922246
- Map1lc3a (microtubule-associated protein 1 light chain 3 alpha): (TS28, immunohistochemistry) PMID:23052835; (TS27, immunohistochemistry) PMID:23052835
- Mdk (midkine): (TS27, immunohistochemistry) PMID:7698992
- Nfkbia (nuclear factor of kappa light polypeptide gene enhancer in B cells inhibitor, alpha): (TS27, RNA in situ) PMID:23239958
- Numb (NUMB endocytic adaptor protein): (TS27, immunohistochemistry) PMID:23841055
- Omd (osteomodulin): (TS28, immunohistochemistry) PMID:22355375
- Pcna (proliferating cell nuclear antigen): (TS28, immunohistochemistry) PMID:21922246; (TS28, immunohistochemistry) PMID:26310138; 1 more
- Pecam1 (platelet/endothelial cell adhesion molecule 1): (TS28, immunohistochemistry) PMID:22835638
- Phospho1 (phosphatase, orphan 1): (TS28, immunohistochemistry) PMID:23694930
- Ppp3cb (protein phosphatase 3, catalytic subunit, beta isoform): (TS28, immunohistochemistry) PMID:22984995
- Ppp3r1 (protein phosphatase 3, regulatory subunit B, alpha isoform (calcineurin B, type I)): (TS28, immunohistochemistry) PMID:22984995
- Ptch1 (patched 1): (TS27, RNA in situ) PMID:15721142
- Rb1 (RB transcriptional corepressor 1): (TS27, RNA in situ) PMID:22300525
- Runx2 (runt related transcription factor 2): (TS28, RNA in situ) PMID:19783797; (TS27, RNA in situ) PMID:19783797; 1 more
- Sdc1 (syndecan 1): (TS28, immunohistochemistry) PMID:17608588
- Sema3a (sema domain, immunoglobulin domain (Ig), short basic domain, secreted, (semaphorin) 3A): (TS27, RNA in situ) PMID:15604101; (TS28, RNA in situ) PMID:15604101
- Sox2 (SRY (sex determining region Y)-box 2): (TS28, RNA in situ) PMID:22835638; (TS28, immunohistochemistry) PMID:22835638
- Spp1 (secreted phosphoprotein 1): (TS28, immunohistochemistry) PMID:28892649
- Tuft1 (tuftelin 1): (TS27, immunohistochemistry) PMID:9199671
- Vcan (versican): (TS27, immunohistochemistry) PMID:31034318; (TS28, immunohistochemistry) PMID:31034318
- Vdr (vitamin D (1,25-dihydroxyvitamin D3) receptor): (TS28, RNA in situ) PMID:42261672

Identifier: EMAPA:35576
Parent terms: is a dental pulp; part of molar
